Relations of Homo sapiens USP31 in curated interaction databases, through Pathway Commons

USP31 interacts with APBB1 (IntAct) [PMID 24284412]; C11orf52 (BioGRID) [PMID 34079125]; CAV1 (BioGRID) [PMID 34079125]; CTDSPL (IntAct/BioGRID) [PMID 27880917]; DNAJC5 (BioGRID) [PMID 33957083]; EGFR (BioGRID) [PMID 28065597]; KRAS (BioGRID) [PMID 34079125]; LYN (BioGRID) [PMID 34079125]; OCLN (BioGRID) [PMID 34079125]; RELA (BioGRID) [PMID 16214042]; RHOB (BioGRID) [PMID 34079125]; SFN (IntAct/BioGRID) [PMID 36931259]; SIRT1 (BioGRID) [PMID 34184746]; TRAF2 (BioGRID) [PMID 16214042]; TRIM36 (BioGRID) [PMID 34079125]; UBC (BioGRID) [PMID 29576527]; VIRMA (BioGRID) [PMID 29507755]; YWHAB (IntAct/BioGRID) [PMID 36931259]; YWHAE (IntAct/BioGRID) [PMID 36931259]; YWHAG (IntAct/BioGRID) [PMID 36931259]; YWHAH (IntAct/BioGRID) [PMID 36931259]; YWHAQ (IntAct/BioGRID) [PMID 36931259]; YWHAZ (IntAct/BioGRID) [PMID 36931259]; ZRANB1 (BioGRID) [PMID 35944360].